Organism: Homo sapiens
Source: Harmonizome dataset CCLE Cell Line Gene Expression Profiles
Set type: cell line
Association: gene-cell line associations by differential expression of gene across cell lines
Measurement: gene expression by microarray

High expression (912):
SPACA4, ASB1, LINC02878, KLHL10, SLC22A6, CHTF18, TMEM40, DDRGK1, NPFF, LOC100506571, PLCH2, LRRC8A, ZNF419, CLDN7, HSPA13, RHOT2, SELENOS, MIDN, LCAT, MAN2C1, PLK3, RFNG, MIGA2, PRKY, TNFRSF10A,
SIL1, LINC00851, SLC31A1, INTU, ZNF767P, ESPNL, RFT1, GMEB2, SENP3, ADAM8, SUSD6, MUS81, CIRBP, PDE4C, UPP1, SCAP, PIGL, SLC9A1, IL33R, RRH, NPFFR1, ZNF662, ZSWIM8, TNFRSF10C, ARVCF,
PICK1, SLC39A7, SMOC1, PTGER1, ZNF587, CDK10, TBC1D26, NDOR1, PIEZO1, ANKRD11, ITPRIP, PLEKHN1, IGF2R, GPATCH2, MUL1, CCDC93, PABPC1L, MIR3936HG, KMT5C, LOC100131564, NSUN6, POLL, IL38, LOC91450, ADM2,
FCHSD1, PER1, CDH3, GAA, GATD1, SLC3A2, NECTIN4, ZFYVE27, CEP170B, ENTPD2, ALS2CL, PIGG, RER1, SLC7A5, MELTF-AS1, EPHA2, GRM4, CEP164, NLRP1, WDR90, RHBDD3, DHRS7B, LRP11, BRD9, SLC20A2,
PDIA3, ARMC5, SLC7A1, LCE1B, SNORA71B, PRSS8, XPC, TNFRSF10B, NODAL, TMBIM6, FLJ40288, EMC7, ADAM15, MIR29C, TMEM39A, NEURL2, SNORA25, GPR107, ZBTB43, FKRP, CCDC17, CHAC1, TMEM9B, PPP1R15A, FADS3,
UVSSA, TMEM87A, SLC50A1, NECTIN1, FLJ23867, TRAPPC14, YJU2B, LAMP3, CLASRP, SMYD4, EXD3, FNBP4, SLC66A1, UBE4A, ATAD5, LOC151174, PIDD1, TUBGCP6, MGAT1, NANOS3, HTR3B, FKBP10, TMED9, CRCT1, KCNJ5,
B4GALT7, ARHGAP27P1, B4GALT2, GCNA, ICAM5, SSTR3, TMEM42, PLEKHG5, ALDH1L2, NEU2, NPC1, SPTLC1, PCDHA10, SPATA25, ASMTL-AS1, ZNF212, OVOL3, SNHG8, FAM193B, EFNB1, OGA, AKAP17A, LOC283335, PIGQ, CHRNB2,
GABBR1, CERS5, SLC75A1, ULBP1, LUZP1, OR2C1, NCBP3, BLZF1, CASZ1, SLC6A18, LOC100128374, NBR2, ANKRA2, ATAD1, LENG8, PLAC8L1, NACC1, REV1, TJAP1, LHB, LY6G6F, FHIP2B, CD40LG, ELMOD3, LETM1,
ANKUB1, LAMB3, FRMD1, EMC1, ROBO3, ORMDL2, CIITA, CCL21, LMAN2, ZNF335, PLCD1, DNAJB11, TMEM101, MARVELD3, ATG2A, LSMEM1, ZSCAN9, LPAR2, KHDC4, GRIPAP1, CFAP74, DOCK6, MAST4, CCNL1, PRR14L,
CYB5R1, CCNL2, GRN, MRNIP, FYRD1, TREM2, TAC1, FANCA, SMG5, GIT1, TMEM190, CYP2A7, PNMA3, LOC100130987, IL4R, SNORD104, EVC2, C9orf50, TMEM128, CMTR1, ADAMTS13, PLA2G4F, RBBP8NL, DOLPP1, CRB3,
SKIC2, ANGPTL4, LIM2, ST20, RPN1, TMEM184A, C1orf74, APMAP, UBXN1, ANKLE2, LRPAP1, DMRTA1, SRRM2, RNASE7, GJA8, APOA4, SNORA61, DHDH, CC2D1B, ZDHHC13, SCUBE1, PRM2, BANP, CIMAP1D, EGR1,
CES1P1, ECE1, HSPA5, WDR37, ITPR3, PRX, NISCH, CYP11B2, SYTL1, DDOST, GLTPD2, DNAJC16, NYX, PANX1, SMTNL1, KCTD17, TARDBP, CDKN1A, RAB3GAP1, SH2D6, ATP2C2, SPACDR, TCF25, MAPK8IP3, SEMA3F,
TRARG1, GIPR, PCDH12, ABHD16A, PPP2R5B, E4F1, SPEM1, TTTY14, PIGO, RELT, NECTIN3-AS1, PDCD11, CMTM6, ABCA7, SLC6A17, RHBDD1, TM2D1, CDKN2A-AS1, ITPKC, TRIM25, RCE1, EBLN2, GADD45A, CRYGS, TMEM35B,
UPF1, ZGLP1, FITM1, ZNF646, PNCK, FUT5, KRT19P2, FBXW7, ZRANB2-AS1, TMEM259, REEP4, KRTCAP3, QSOX1, TIMM44, TP53I3, RGS12, MAP3K10, SCRT1, LOC100506504, CRELD1, DYRK1B, MRGPRG-AS1, SRPRB, HAP1, LOC646268,
CHRNA4, GPAA1, USP9Y, APRG1, ABHD16B, AVP, FDXR, SNHG10, CDRT15L2, HMGA1P4, ADCY3, KLHL40, PPIEL, TEDC1, APBA3, SFT2D1, A1BG-AS1, PRSS53, AASDH, CHADL, KANK3, GAPVD1, MEGF8, IL34, PHRF1,
EPN1, COL20A1, MANF, PPIL2, WSB1, GJC2, ATP6AP2, TUT1, LMTK2, SCAMP2, SON, SERINC3, SLC25A41, PROZ, IFNB1, SNAPC4, GPR87, ARSA, SPCS3, MYOG, CCDC120, MBD1, TMED1, FUT1, SLC25A34,
CUL9, DRD4, C5orf63, IGHV1-46, TBC1D29P, MALAT1, TMEM129, IGHV4-34, PDILT, CWC25, IL13, SLC22A8, CCDC150, CRIPAK, NKX2-8, CD274, PSD, TM6SF1, VWCE, CLCN1, WDFY2, SRSF4, LRFN4, IGFALS, NOS2,
ATAD3C, GGA3, C1QTNF12, NAGS, RHBDF2, GAL3ST2, KRT3, SH3BP2, SRMS, CLASP1, TELO2, TPBG, SLC35H1, PRSS50, MMP14, RPL13A, LMBR1L, TMEM127, ANKS3, SNHG12, POLR1HASP, ARRDC1-AS1, PIGS, TMEM151A, CDCP1,
CAPRIN2, MFSD6L, LRRC8E, TMEM147, PNISR, OSTC, TMEM43, CYB561D1, FLJ25758, D2HGDH, TRIM11, SLC22A15, LOC146513, PPM1J, ITIH1, FAM219B, NFAM1, SLC23A3, CLK1, HSP90B1, MYDGF, IRF7, NOTCH1, KCNK4, PNPLA5,
ZFC3H1, TRIM61, SLC26A1, GALNT5, NTN3, DNAJB14, SH3TC1, ITFG1, HYAL2, SRP19, GNAT1, TMED2, PCK2, KHDC3L, SPPL3, CSNK1E, RTEL1-TNFRSF6B, CRYBB2, PCDH1, IL36R, TNFRSF25, LOC653160, LEMD3, PTDSS2, TCF20,
HBEGF, IL18BP, TNFRSF12A, TRIM17, C22orf31, LOC100130815, APLP2, MOGS, PPRC1, PHLPP2, IL25, CPNE6, PTPRU, GALR3, LAMP1, ABCA12, CLCN6, MPPED1, ADAM17, VRTN, SLC2A9, RHPN1, NCR2, SFXN5, IGHV3-9,
OTUD3, SLC7A2, SEMA6C, ANKZF1, AGER, ATF6B, SLC16A8, NTN1, M6PR, TGM1, FBXO44, TMEM33, SH3BP1, AUP1, RPN2, CTF1, FERD3L, ZNF562, CD81, ALG5, DSCR4, MYLK2, ELL, KCNH4, ZBTB17,
PAQR7, RSRP1, DLEC1, ZNF783, NEAT1, LOC100127974, CRYBG2, LOC100506585, DUOX1, PRRC2A, NADSYN1, LOC100505835, GUCA1B, MARCO, ART1, NR2E3, SLC33A1, COL17A1, GNRH1, PCYOX1L, PWWP2B, IGLV1-40, CTH, B3GNT8, C19orf25,
AHSA2P, TSPYL2, ARFGAP1, CACNA1F, BMPR1B, LRP10, SLC38A7, WWC2-AS2, SLC9A3, KCND1, KIAA1614, LILRA3, SH2D3A, LPO, MAPKBP1, SLC26A6, PNLIPRP3, LPIN3, C1QA, ZNF143, SPATA3, FICD, RRP1, ALOX15B, PLIN4,
ARR3, RTEL1, MIR23AHG, SFSWAP, SDC4, CHRNG, MARVELD2, MRPL28, CAMKK1, TFCP2L1, GDF15, DES, SESN2, MTOR, KIAA2013, DSCR10, QSOX2, PHKA2, GANAB, PAGE5, METTL22, CROCC, ABCG8, HLA-E, RABGAP1,
HES2, GAS2L2, TAS2R5, SBSN, SDF2, DSC3, MMGT1, LOC338963, ZGRF1, LOC100286922, LAMC2, ACAD8, ZNF707, SLC36A1, STIMATE, ZDHHC24, DGCR2, EPS8L1, NR3C2, MESD, GNPTG, TCAP, NMRK2, HDAC10, CLSTN3,
CA7, THBD, PDCD1, FBXO31, KLK9, METTL14, CLN8, APOL2, SLC7A4, LOC100129917, LOC100133039, LOC284080, SEMA7A, FHIP1B, LOC100652999, TMEM105, ORMDL1, CHID1, GRHL1, SSR1, PRKAG3, TTC17, NAT8B, TMPRSS5, ZNF331,
MIA2, AMMECR1L, HYOU1, TMEM181, YIF1A, GGA1, TMEM178A, PDCD7, LOC100505570, MKNK2, ARGLU1, VWA7, KRABD3, METTL25B, MATN4, GAL3ST4, TXNDC12, AFG3L1P, LOC100505515, AGA, PCNT, BARHL1, ZNF221, CYP17A1, TRPV1,
GADD45B, ZNF502, MAN2A1, TM9SF1, IGHMBP2, EOGT, DUOXA2, OXER1, YTHDC1, LGI4, CLMB, CRY2, PLXNB1, RBM5, ACTRT2, DNAJC10, BFAR, MTF1, ANKRD24, ALOX12B, CES2, RUSC2, ATG9A, POFUT2, TACR2,
CACNA1I, KIDINS220, IL5, LOC284837, WFDC12, MPDU1, SSC4D, TLCD3B, UBE2G2, TMEM120B, LCNL1, PIP4K2C, SPMIP9, KDF1, MTX3, OR6B1, DSG2, CHST8, CSNK1G1, PI16, PKMYT1, LIPG, MTMR3, ENTPD4, MIR22HG,
PLEKHA4, SLC12A9, EZH1, SLC35B2, TJP2, GDF2, CYP2W1, SAR1B, TCF15, NFE2L1, PEAR1, PTGS2, UBAP1L, AGO3, RBM6, ZNF205, NXPH3, GPBAR1, PRR35, SIGLEC8, SLC35C1, RGS2, GAK, C6orf47, ATG16L2,
WDR83, SLC35B1, LOC100507391, GSS, ATAD3B, LUC7L, WFDC8, KRT17, MASTL, ZNF793, PLXNA1, GRIN2C, WDR6, A4GALT, SYT7, SND1-IT1, TM7SF3, CARS1, COLGALT1, CLTB, GALNT9, DNAJC1, MPIG6B, DOHH, KCNK16,
ACSL3, MST1R, PSMC3IP, INTS1, LYNX1, NCLN, CROCCP2, TMEM217, GPR108, BRCA1, MLN, ZNF692, NFKBIZ, GOLGA3, PTPRF, MPRIP, GPCPD1, ZSWIM6, RGR, CSRNP1, ENTPD6, OSCAR, CAMP, DHRS1, RAMP3,
MAPK15, YIPF2, WNK2, SEC63, GNRH2, DNAI3, NGB, TMEM184C, DAGLA, LTB4R, HEXD, E2F7, SPTBN1, CLCN7, CCNP, AP5Z1, TPSD1, PLPP5, FBXL2, SLC52A2, CCNJL, LOC389332, GOLGA2P5, MICALL2, GMEB1,
NHLH2, INPP1, DDB2, CFAP100, TRIM56, AKTIP, DAPP1, TNPO2, CENPQ, ARAP1, BRME1, ABCC10, PTAFR, NAT9, LOC100129935, CCL1, STRIP1, ZNF337, PPP1R3F, TMEM41B, ATP12A, ZC3H6, CAPN11, TPSAB1, RBM39,
HEXB, C6orf89, TMC4, PCDHA5, MAP2K7, ANO9, DCUN1D2, RHCG, TSPAN14, ZNF513, LINC00466, C8orf74, ERMAP, C6orf132, GTF2H4, PISD, AOC4P, GRIN1, HCG9, SFTPC, CEP152, EXOC1, HSF4, ODR4, OR52D1,
SAP25, POLE, STT3A, CEACAM19, NDRG1, ZNF202, TMEM242, ZNF333, ADGRG6, KRT6C, PCSK4, SLC41A1

Low expression (795):
COX20, CDK5, DCAF6, TBCE, NDRG3, RBM45, CCT5, CBX3, PAK4, ATP5F1C, MAPRE1, TCP1, BPGM, THAP11, CCDC89, UBE2NL, NAPA, PRKG2, ZNF652, AP2M1, CEP19, KBTBD3, COX11, KDM1B, STAU2,
APPL2, DTD2, MAMSTR, PSG11, RAD21, RITA1, THTPA, ZNF792, PLK1, KIF20A, ENY2, BBS9, ZNF804B, CAT, LSM5, TDRD1, ZNF174, TBC1D17, ZMYM3, DLAT, IFNA2, PPP1CC, DRG1, IFT122, LNP1,
CSF2RB, PSMA6, DCTN1, NTHL1, FAM162B, CENPB, DIS3L, KCTD20, MOSPD3, CEACAM3, LOC100287896, REG1CP, ATP23, VCF1, TRAPPC1, NDUFA5, PROK2, TRIR, PCBP1, HEXIM2, MRPL30, KBTBD4, IFT70A, MTFMT, UBE2D2,
DYNLRB1, REDIC1, APOO, CACYBP, MAF1, NDUFB3, FAM217B, BPNT1, MEIG1, DBR1, PKM, LSM10, KIF11, TAAR1, SYCP3, TADA1, PSMC4, TIMCC, ERI3, GATAD2B, SUMO1, MRPL23, CYP7B1, EIF2AK1, EEIG2,
ILF2, KIAA0825, PHB2, NUDT6, CBLIF, MAZ, MRPL14, RIDA, ATP8B5P, COX7B, UBL4A, CEP63, EID2, SACM1L, UQCRB, CDK4, ANAPC15, UBE2L3, PCBP2, CFAP418, WDR87, ZNF706, ENDOG, UTP23, BANF1,
ILK, PSMA4, R3HDM2, SOD1, MAML2, FBXO15, ETFBKMT, RSPH4A, HSPA1L, CUL4B, DDX53, AP5M1, ZNF639, RPTOR, DNAL1, YTHDF3, HNRNPUL1, ATG3, PSMA2, PMVK, MATR3, SCP2, GRSF1, RTN4IP1, PHF14,
GPX4, CFL1, SUCLG1, PPP2R1A, FCF1, NDUFAF6, NCOA2, GPATCH11, SMYD3, FADD, GTF2I, LOC100287576, LOC692247, LOC100507291, SPRTN, ZNF154, SAMD1, ABRAXAS1, PTRHD1, CIAO2A, LMNB1, METTL18, WDR12, ALAD, SSBP3,
DYRK2, RFX5, AGBL5, TMEM135, ZFP1, G6PD, CILK1, TSFM, ATP5PF, CCDC34, AURKA, EIF3K, FAABTP, COMMD2, VMA22, LIAT1, LOC100130856, RTP1, KCND2, CRYGD, THEMIS, TPX2, DBP, YWHAE, ATG4C,
NXT2, MOCS2, BTBD2, MTHFD1, ZNF318, PCIF1, OCA2, DYNLL1, PSMC2, CAMKMT, DLEU1, ISCA1, PFDN4, CATSPERT, SKA2, SNX27, POP1, TYRP1, PPP2R5C, FAM220A, MRPL19, IFT52, MED29, LOC113230, TET1,
COP1, GSPT1, PGK1, KIF13A, BRD3OS, ZNF668, HELQ, ZNF184, SETMAR, CRIPT, CKAP2, COMMD8, PYCR3, SMARCE1, ADAD1, H2BC7, IDH1-AS1, MACROD2, SLC25A40, NDUFA8, CITED2, ACADM, PET117, SMARCAL1, TOMM6,
AMPH, THOC7, MAN1A1, ANKAR, HCFC1R1, SRSF3, NDUFB1, SCRN3, CAPRIN1, EYS, NACA2, ARL2, PSMF1, MDH2, VAMP4, ATP6V1A, IDH1, OR1D2, MICU1, ARL5A, GEMIN6, SEPHS1, CCNB1, SLCO5A1, GET3,
DLD, A1CF, TRIM28, GCLM, CENPA, CYB5B, MED4, ZNF423, CDC123, FH, CC2D2B, MLX, SF3B4, DCTPP1, DIRC1, HLA-F-AS1, LOC100506922, TCEANC2, FLOT1, UROS, RAP1A, TUBB4A, HDAC8, ZKSCAN5, MRPL48,
KBTBD2, ANAPC13, C11orf71, TDP2, STMP1, VAMP7, LOC388942, CHST12, NTAQ1, EPM2A, BBOF1, LOC1720, CALCRL, ASB14, TTC9C, HPS3, CNNM2, DTWD1, GLRX5, UBE2D1, ZNF2, TOP2A, ARHGDIA, PTPN9, ZNF33B,
ECSCR, PSMB2, NDUFB5, TEX55, DNAH12, UBE2N, FANCF, KRABD1-AS1, FIZ1, FMO5, OAZ2, C11orf40, LAGE3, USP13, PPIL1, SPAST, CDH19, NAA50, HSPA8, EEFSEC, URI1, STIP1, DNAJA1, NDUFA2, THAP4,
MRPL34, CARD19, TKTL1, EMC2, PSMA1, TSHZ1, RFPL2, RTRAF, LRRCC1, C7orf25, CDC25B, DHX40, CEP68, TBCC, ST8SIA4, C17orf100, DRC9, UBE2Q1, TAF1B, OR51B5, ATG10, CBLL1, UBAP2L, SNAP29, MZT2B,
PCK1, SEPHS2, CHRAC1, PARP16, ST7-AS1, CCT6B, PDE7B, NDUFA12, CSPG5, PCSK2, ZNF891, FASTKD3, SNAPC3, DLGAP5, DCTN4, SMIM11, CDKN1B, ASF1A, ARPIN, VCF2, FDX1, CKS2, EXOC5, TRMT1L, TOMM70,
ARF3, NCAPD2, GCSAM, IFT70B, PPP1CA, MNX1, KCTD21, MORF4L1, H2BC5, CSNK2B, BTF3L4, SLC25A12, CALM3, L3HYPDH, TCFL5, CA5A, CDC73, CCT2, LYRM4, BRIX1, ANP32A, EIF4A3, HACL1, CYSLTR1, ZNF277,
COMMD10, PPIP5K2, DEUP1, SNX3, HEATR3, SDHB, ETFA, COA3, SOCS5, MMP3, ORC4, ANKRD13C, LARP1, ABCA8, OSGEPL1, ARHGEF39, CD300LD-AS1, MPHOSPH9, ATF7, TEX56P, CA5BP1, SACK1D, TIPE1, MRPL20, HIGD1A,
ZNRF2, PDAP1, RAP2A, WDR3, PPP6C, EIF4E2, DNTTIP1, RPAP3, FBXW11, LOC100128554, COXFA4, ADH5, LOH12CR2, EMCN, ST6GAL2, DNAAF5, COPS4, PIN4, BIRC5, CNBP, METTL25, UGP2, CDKN2C, GSR, ANP32E,
TOMM5, MMACHC, MSRB1, ZC3H4, PTTG3P, TTC21A, HAPSTR1, RTCB, PARPBP, TRAPPC13, KICS2, DARS2, DEPDC1, SIRPG, DBI, CARD18, C20orf202, TRPC3, HINT3, SPC25, GON7, MAPK9, DAXX, EEF1AKMT3, ANKRD54,
TMEM143, RABGAP1L, ASCC1, ZNF490, ZNF689, CATSPER1, CABLES1, KNSTRN, DDX46, KAT14, ACTR8, ZFP64, FRS2, MBLAC2, COX6B1, H2AP, TMEM230, THAP5, FOXR2, C19orf53, SLC46A2, PCGF1, GTF2A1, INTS13, GPD1L,
ZNF394, TRDMT1, GPN1, PCBD2, LINC00550, ZBTB2, ST13, ABHD17B, IRF2BP1, STATH, UVRAG, LOC148709, TRMT61B, NARS2, CENPS, RPL15, MALSU1, FOLR2, NUDT4, AGTR1, CXCL12, TAF9B, STEEP1, CDKN3, KBTBD6,
TMEM14A, RNF32, MAGOHB, ZNF365, H2BC6, PMP2, LINC00174, AFG1L, ZNF436, PTTG1, SSB, NECAB1, POGK, R3HDM1, MAP3K2, GALNT13, COPS2, DALRD3, IFT80, PIK3R3, USP51, ARRB2, HIGD2A, CHM, USP5,
SOX17, EGLN1, CRADD, ZC3H12B, ATE1, BPTF, ABCA6, ASB8, LOC100507564, ZNF876P, CISD3, UGT2A3, UNC13C, MTMR2, TRAV8-1, ZNRF1, BLOC1S1, GRK5, GCFC2, ZC3H13, RAD9B, RWDD2B, LOC100130705, KLB, MACIR,
LGI1, UQCR10, MYL5, CLEC4D, CREBL2, PLN, GRIK2, MPND, FXR1, NT5DC2, PDHB, DCPS, POLR2I, TUBB1, MRPS18C, TOMM7, NBN, ZNF416, PSRC1, HMGN3, SUPT4H1, MAIP1, RUVBL2, COX14, GABRA4,
IGSF5, LINC01558, NDUFB6, ZNF511, PRPS1, XRCC5, PSMG4, CDC27, SACS-AS1, PRXL2B, POP7, DAAM2, CTDSP1, BCKDHB, VPS35, SMYD5, C3orf18, HCCS, PCMTD2, MUC7, CREB3L4, LINC00486, HMG20B, FAM89B, ZCRB1,
PPP1R2, POLR3GL, PAK1IP1, RNFT2, PRB3, PDCL, CCR5, RPL38, LNPK, MYO1F, MPC2, ZSCAN5A, MAP2K6, DNAAF10, ZNF620, RERG, PSMA3, HDAC2, F8, SNX29, DUT, STMN1, LLPH, SPRR4, PPP2R3C,
NDUFA6, ZNF503-AS2, ATG5, IFT22, AAAS, STAG3, TUBB, RPL23, APEX1, RBBP9, COL14A1, MRPL4, ZKSCAN8, CDC42, CENPL, C1orf53, HOXC12, NOA1, STAC, FMO4, MRPL35, MDH1, C6, LOC100506354, NDUFAF4,
POLR2E, RBM12, MZT1, RNGTT, TMEM196, LOC400620, PRCC, CARM1, ASZ1, HSD17B11, EIF3H, PSMB3, CISD1, THAP1, CWC15, POMP, IL12B, DCAF4, STARD7, ANO8, NDUFS3, CYS1, TXNL1, ELP6, RPL10L,
EIF2B3, TOX3, MTFR1L, ABCD3, NSL1, ATM, PEX2, GABRA3, CNOT4, COMMD9, H2BC9, STRN4, VPS33A, RUVBL1, PFN1, MBIP, TRAV24, ADI1, SNAPIN, TIGD6, OTOGL, UPRT, ZBED8L, ZMYM6, ACTR6,
MAGEC2, SRD5A3, SAMM50, PSMB1, AIP, PLPPR5, LRRC58, XRN2, GIT2, USP39, BCO1, OXGR1, DNAJA2, MRS2, HOXA5, GPM6A, PANK3, LOC653739, BLOC1S4, TBL1XR1, KRTAP3-1, LOC100507217, MFF, SRSF2, POLR1F,
EIPR1, PDE1C, IFT81, SUMO3, AGT, CCN3, CETN2, ZBTB14, AMZ2P1, TUBA1B, PNRC1, PRR3, ZNF92, ADAT3, FAM53A, CASC2, NSF, H2AZ2, PAPOLB, MGC16275

Set: SALE
cell line derived from lung (Cancer Cell Line Encyclopedia)
